Organism: Homo sapiens
Source: Harmonizome dataset GO Molecular Function Annotations 2023
Set type: molecular function
Association: gene-molecular function associations from curated gene annotations
Measurement: association by literature curation

Genes (16):
CYP2A13, CYP2A6, CYP2A7, CYP2B6, CYP2C18, CYP2C19, CYP2C8, CYP2C9, CYP2E1, CYP2F1, CYP2J2, CYP2S1, CYP4A11, CYP4F12, CYP4F2, CYP4Z1

Gene set: arachidonic acid epoxygenase activity
Catalysis of an NADPH- and oxygen-dependent reaction that converts arachidonic acid to a cis-epoxyeicosatrienoic acid. (Gene Ontology, GO_0008392)
Link: http://amigo.geneontology.org/amigo/term/GO:0008392
